Organism: Caenorhabditis elegans
Source: TFLink, small- and large-scale evidence

Targets (220):
aak-2, aat-3, abtm-1, acl-12, acr-9, act-4, adm-2, ain-1, ajm-1, akt-2, alg-1, alg-5, apa-2, apm-3, aps-2, asb-2, asg-2, asp-4, atf-4, atf-6, atg-16.1, attf-5, bet-2, bra-1, cab-1,
cas-1, cbp-1, cct-8, cdk-11.2, cdk-4, cebp-1, ceh-39, ceh-40, ceh-93, cest-16, chd-3, chmp-7, chup-1, cnnm-2, coel-1, col-185, csb-1, cyn-8, dad-1, daf-3, dhhc-10, dhhc-14, dhhc-9, dhs-25, din-1,
dlg-1, dnj-14, dnj-7, dpy-23, drap-1, dyn-1, eef-1A.1, eif-3.I, ekl-5, ent-2, eor-2, epg-7, epn-1, ergi-3, fah-1, fbxa-141, fbxa-190, fbxb-58, frm-3, ftt-2, fubl-3, gakh-1, gap-2, gas-1, gcc-1,
gfi-3, git-1, glb-13, glit-1, glr-6, gly-13, got-2.2, his-1, his-24, his-3, hlh-19, hpk-1, hrpa-2, hsp-3, hst-2, hyl-2, idhb-1, ife-2, ile-2, immt-1, ins-39, inx-3, ipla-2, kin-20, lam-2,
lbp-1, lev-9, lge-1, lgl-1, lin-15B, lmp-1, lnp-1, lpr-3, lpr-4, lsy-2, mam-1, mans-3, mbk-1, mboa-7, mct-6, mdl-1, mdt-1.2, mek-1, memb-1, metl-9, mom-1, mps-3, mrp-5, mrps-28, mtm-5,
myrf-2, nas-10, nas-38, nfya-1, nhr-255, nhr-32, nhr-48, nhx-5, nipi-3, nrde-3, nspc-17, nucb-1, oga-1, otpl-1, pab-2, pcca-1, pdi-6, peb-1, pfn-2, phf-34, piki-1, pix-1, plp-2, pot-3, ppk-3,
prmn-1, rab-14, rbc-1, rbg-1, rgs-6, rgs-9, rme-4, rpl-35, sav-1, sdc-2, sdha-1, sec-15, sec-16A.2, sec-22, sec-3, sel-12, selt-1.1, sem-5, serp-1.1, set-30, set-6, slt-1, snx-1, snx-17, sor-3,
spat-3, spc-1, sru-48, stau-1, suca-1, sucl-1, sur-7, syd-2, sym-1, sym-3, sym-4, taf-11.1, taf-3, taf-7.1, tag-123, tag-275, tap-1, tasp-1, tatn-1, tos-1, trap-2, tre-1, trpp-9, tsp-21, tth-1,
twf-2, ucr-2.1, ucr-2.2, uggt-1, unc-115, unc-84, unc-97, usp-33, utx-1, vang-1, vha-12, vha-15, vps-45, vps-52, vwa-8, wdr-5.2, xol-1, Y74C10AM.1, zfp-3, ztf-13

Transcription factor: capg-1 (Condensin complex subunit capg-1)
